Organism: Homo sapiens
Source: Harmonizome dataset GO Biological Process Annotations
Set type: biological process
Association: gene-biological process associations from curated gene annotations
Measurement: association by literature curation

Genes (12):
NPPA, GALR2, ANK2, GAL, ACTN2, AKAP6, RNF207, ATP1B1, NOS1AP, ATP1B2, ATP1B3, AKAP9

Set: positive regulation of potassium ion transmembrane transporter activity
Any process that activates or increases the frequency, rate or extent of potassium ion transmembrane transporter activity. (Gene Ontology, GO_1901018)
Link: http://amigo.geneontology.org/amigo/term/GO:1901018
